NR1I2 (nuclear receptor subfamily 1 group I member 2)
Homo sapiens, ChEA3 tissue library, heart

Content: genes co-expressed with the factor in samples of this tissue

Co-expressed genes (300):
JPH4, FXYD7, FA2H, PHC1, MAD2L2, CAMKV, FAM220CP, ALPG, GLDC, MAGEA4, ECEL1P1, ECEL1, HES3, DNMT3B, DPPA2, GUCA1A, CARMIL3, PCSK9, RP11-240B13.2, PDZD4, NANOGP8, ZDHHC22, CRIPTO, MEIOB, CBLC,
UTF1, POU5F1, FAM120A2P, HRH3, CRIPTO3, PIM2, NLRP2, LARGE2, TMEM125, MFSD6L, DPPA5, LHFPL4, CRYGEP, CALB1, NMU, RPSAP28, NANOGP2, GDPD2, HTR2C, EGR4, SOX2, PKLR, CNMD, CYP2S1, MEF2B,
KIF5A, C2CD4C, TERT, RP11-759L5.2, RP11-214N15.5, ZNF296, RPL10L, SEPHS1, TUBB8, DCAF12L1, EEF1A1P27, RP11-388B24.4, CARMIL2, SYT6, RPL4P3, RP3-406A7.1, ZSCAN10, DAZL, HTR3A, VASH2, GABRQ, AC104131.1, HHLA1, CLN8, POTEKP,
C13orf42, KLK13, SYN3, CPNE9, PABPC1L2B, TUBB8P7, FRAT2, RP11-389O22.4, USP44, TTBK1, RP11-229A12.2, GOLT1A, EEF1A1P17, TMEM132D, RP11-307I14.2, CKMT1A, PNMA5, BHLHE23, RPS23P7, KRTCAP3, VSTM2B, ADGRG5, RPS15AP25, LEFTY1, MT1G,
RHOV, RPSAP11, RP11-640N20.6, CTD-2061E19.1, ACTL6B, RP11-490K7.1, RP11-343B5.1, C19orf84, FGF19, AC104076.2, ETV4, CRABP1, KRT8P5, CTD-2537I9.19, KLK8, RP11-204K16.1, HMGA1P6, RP11-166J22.1, AC006445.6, RP11-481K9.4, PMAIP1, EEF1A1P15, RP11-104D3.2, AC114755.4, RP11-543B16.2,
RP11-347C18.1, AC108039.1, CLDN6, UCMA, EPHA1, RPS4XP21, KCNQ2, AC016577.1, SCNN1G, GRB7, ALDOAP2, RP11-313E4.1, MAGEA2, EPHX3, SCGB3A2, HTR6, ERAS, RBM46, RP11-28P17.3, RP3-486I3.4, FCHO1, CTB-85P21.1, AC068137.13, MAGEA2B, CRYGD,
RPL18P13, PRKCG, GRIK5, RP11-92C4.4, RP11-109P14.8, ZDHHC19, GABRA3, KCNG3, FOXB1, SHISA7, FAM131B, TTYH1, RP11-543E8.2, RPS8P3, RP11-126D17.1, FGF4, RP11-829H16.2, RPL34P33, MATK, SALL2, KLHDC7A, L1TD1, RP11-440K22.1, CKMT1B, AP1M2,
RP4-803A2.1, SYT3, FOXH1, RPL7AP38, TUBB4A, ELMO3, SULT4A1, TNFRSF8, RTN4R, KREMEN2, CILP2, UBBP1, RP11-804H8.5, CRYBG2, NPM1P50, DBNDD1, RPSAP25, CYP2A13, RPL10P1, EEF1A1P7, SUSD3, NLRP7, ABHD12B, PLAAT5, GAPDHP65,
ZNF589, GLS2, ZNF398, ALDOAP1, RP11-277E18.2, VN1R51P, TAFA5, RPL7P5, RP4-570O12.2, ACTBP2, TENT5B, TERF1, AC007325.2, NKX1-2, RPS17P2, RP11-356M20.1, SNRPA, POU3F1, ASS1P6, RP11-429H5.1, CD19, ADD2, PALM3, BTF3P9, LSR,
UBBP4, EEF1A1P38, CLIC1P1, RPL17P51, PRSS8, DPEP3, KDF1, GPR143, ESRP2, DMRTB1, HTR1D, RP11-305L7.5, GABRA5, ZFP42, FBXO2, BRSK2, RP11-329A14.2, PRR35, RPS15AP9, CFAP95, HSP90AB1, TCERG1L, CLDN3, EEF1A1P16, CRB3,
RP11-249C24.12, AC099535.4, ARHGEF16, CTC-458A3.1, SLC6A3, SMPDL3B, AC016712.2, CA11, P2RX2, AC009413.2, CNIH2, SLC7A3, RP1-182O16.1, SYNGR3, RASAL1, RPL36AP6, FOXA3, VRTN, PTMA, EEF1A1P12, RPS4XP10, RP11-538P18.1, ACTG1P21, TRIM28, RPRM,
FTH1P5, PODXL2, COL9A3, EEF1A1P5, RP5-837J1.1, EFNA3, AF131215.1, EIF4A1P6, FBXL16, RP11-416L21.2, RPLP1P11, YBX2, PDE6G, FBL, C1QL2, SARS2, UNC5A, COX5BP1, RPL39L, RPL29P24, RP11-147K6.2, TSGA10IP, LRRK1, ANKRD24, ATP5F1BP1
